HRAS (Homo sapiens): relations recorded in curated interaction databases (part 1 of 2)

HRAS interacts with AAAS (IntAct/BioGRID) [PMID 30194290]; ABCC1 (BioGRID) [PMID 30442766, 30639242]; ABCC3 (BioGRID) [PMID 30639242]; ABCD3 (IntAct) [PMID 30194290]; ABCE1 (BioGRID) [PMID 30442766]; ABI1 (BioGRID) [PMID 30639242]; ABL2 (IntAct/BioGRID/HPRD) [PMID 15886098]; ABR (BioGRID) [PMID 30655611]; ACAD9 (IntAct/BioGRID) [PMID 34591612]; ACE2 (BioGRID) [PMID 30639242]; ACSL3 (IntAct) [PMID 30194290]; ACSL4 (IntAct/BioGRID) [PMID 30194290]; ACTG1 (BioGRID) [PMID 30655611]; ADAM9 (IntAct/BioGRID) [PMID 30194290]; ADCY6 (BioGRID) [PMID 30639242]; ADD1 (BioGRID) [PMID 30442766]; ADD2 (BioGRID) [PMID 30442766]; ADD3 (IntAct/BioGRID) [PMID 30194290, 30442766]; AFDN (IntAct/BioGRID/HPRD) [PMID 8557659, 10334923, 10922060, 30194290, 34591642]; AGTR1 (HPRD) [PMID 8753867]; AKAP12 (IntAct) [PMID 30194290]; AKAP9 (IntAct) [PMID 32814053]; ALCAM (BioGRID) [PMID 30639242]; ALDH3A2 (IntAct) [PMID 30194290]; AMIGO2 (BioGRID) [PMID 30639242].
HRAS interacts with ANAPC1 (BioGRID) [PMID 30655611]; ANKRD11 (BioGRID) [PMID 30655611]; ANKRD16 (BioGRID) [PMID 30655611]; ANKRD23 (BioGRID) [PMID 30655611]; ANKRD26 (IntAct) [PMID 30194290]; ANKRD34B (BioGRID) [PMID 30655611]; ANKRD50 (IntAct) [PMID 30194290]; ANKS6 (BioGRID) [PMID 30639242]; ANLN (IntAct/BioGRID) [PMID 33961781, 34591642]; ANO10 (IntAct) [PMID 30194290]; ANXA1 (BioGRID) [PMID 30442766]; ANXA13 (BioGRID) [PMID 30442766]; ANXA7 (IntAct/BioGRID) [PMID 30639242, 34591642]; AP1AR (BioGRID) [PMID 30639242]; AP2M1 (BioGRID) [PMID 30639242]; AP3M2 (IntAct) [PMID 32814053]; APBB1 (IntAct) [PMID 30194290]; APBB1IP (BIND/BioGRID) [PMID 15469846, 30655611]; APLP2 (IntAct) [PMID 30194290]; APOB (BioGRID) [PMID 30639242]; APP (IntAct) [PMID 30194290]; ARAF (BIND/IntAct/DIP/BioGRID/HPRD) [PMID 12620389, 24441586, 28205554, 34591612, 34591642]; ARAP2 (BioGRID) [PMID 30639242]; ARF4 (IntAct) [PMID 30194290]; ARF6 (IntAct) [PMID 30194290].
HRAS interacts with ARFGAP1 (IntAct/BioGRID) [PMID 30194290, 30655611]; ARFGEF1 (BioGRID) [PMID 30639242]; ARFGEF2 (BioGRID) [PMID 30639242]; ARHGAP1 (IntAct) [PMID 30194290]; ARHGAP10 (BioGRID) [PMID 30655611]; ARHGAP21 (BioGRID) [PMID 30639242]; ARHGAP29 (BioGRID) [PMID 30655611]; ARHGEF1 (BioGRID) [PMID 12581858]; ARHGEF16 (BioGRID) [PMID 30639242]; ARHGEF18 (BioGRID) [PMID 30655611]; ARHGEF38 (IntAct) [PMID 32814053]; ARL6IP5 (IntAct) [PMID 30194290]; ARVCF (BioGRID) [PMID 30639242]; ASAP3 (BioGRID) [PMID 30639242]; ATAD2 (BioGRID) [PMID 30639242]; ATG2B (IntAct) [PMID 30194290]; ATG3 (IntAct/BioGRID) [PMID 28514442]; ATL1 (IntAct) [PMID 30194290]; ATP11A (BioGRID) [PMID 30639242]; ATP13A3 (BioGRID) [PMID 30639242]; ATP1A1 (IntAct/BioGRID) [PMID 30194290, 30639242]; ATP2B1 (BioGRID) [PMID 30442766, 30639242]; ATP2B4 (IntAct/BioGRID) [PMID 30194290, 30442766, 30639242]; ATP5IF1 (IntAct) [PMID 32814053]; ATP7A (BioGRID) [PMID 30442766].
HRAS interacts with AUNIP (IntAct) [PMID 32814053]; AUP1 (IntAct) [PMID 30194290]; BAIAP2 (IntAct/BioGRID) [PMID 30194290, 30442766, 30639242]; BAIAP2L1 (BioGRID) [PMID 30639242]; BCAP31 (IntAct) [PMID 30194290]; BCL2 (HPRD) [PMID 10490827]; BCL2L13 (IntAct) [PMID 30194290]; BEX3 (IntAct) [PMID 32814053]; BLID (IntAct/BioGRID) [PMID 25640309]; BLMH (BioGRID) [PMID 30639242]; BLTP1 (BioGRID) [PMID 30639242]; BLZF1 (IntAct) [PMID 30194290, 32814053]; BMPR1A (IntAct/BioGRID) [PMID 24412244]; BMPR2 (IntAct/BioGRID) [PMID 30194290]; BRAF (IntAct/DIP/BioGRID/HPRD) [PMID 7706312, 8668348, 9154803, 22169110, 22605333, 24441586 and 8 more]; BRAP (BIND/IntAct/BioGRID/HPRD) [PMID 14724641]; BRD10 (BioGRID) [PMID 30639242]; BRK1 (BioGRID) [PMID 30442766]; BRMS1L (IntAct) [PMID 32814053]; BRPF3 (IntAct) [PMID 32814053]; BSDC1 (IntAct) [PMID 30194290]; BSG (IntAct/BioGRID) [PMID 30194290, 30442766, 30639242]; BTBD2 (BioGRID) [PMID 33961781]; BTK (BioGRID) [PMID 30442766]; BTRC (BioGRID) [PMID 19240121].
HRAS interacts with BUB1 (IntAct/BioGRID) [PMID 24412244]; C11orf52 (BioGRID) [PMID 30639242]; C1QL4 (IntAct/BioGRID) [PMID 28514442]; C1orf116 (BioGRID) [PMID 30639242]; C1orf21 (BioGRID) [PMID 30639242]; C1orf226 (BioGRID) [PMID 30639242]; C1orf43 (BioGRID) [PMID 30639242]; C8orf48 (IntAct) [PMID 32814053]; CACHD1 (IntAct/BioGRID) [PMID 30194290]; CACYBP (IntAct/BioGRID) [PMID 34591612]; CADM1 (IntAct/BioGRID) [PMID 30194290]; CALR (IntAct/BioGRID) [PMID 30194290]; CAMLG (IntAct) [PMID 30194290]; CAMSAP1 (BioGRID) [PMID 30639242]; CANT1 (BioGRID) [PMID 30639242]; CANX (IntAct) [PMID 30194290]; CASKIN2 (BioGRID) [PMID 30639242]; CAV1 (IntAct/HPRD) [PMID 8621645]; CAV2 (BioGRID) [PMID 30639242]; CBARP (BioGRID) [PMID 30639242]; CBL (BioGRID) [PMID 18048363]; CCDC120 (IntAct) [PMID 32814053]; CCDC14 (IntAct) [PMID 32814053]; CCDC47 (IntAct) [PMID 30194290]; CCDC88A (IntAct) [PMID 30194290].
HRAS interacts with CCNB2 (IntAct) [PMID 30194290]; CCNY (BioGRID) [PMID 30639242]; CCP110 (IntAct) [PMID 30194290]; CCR1 (BioGRID) [PMID 33961781]; CD27 (IntAct/BioGRID) [PMID 26186194, 28514442]; CD276 (IntAct/BioGRID) [PMID 30194290, 30639242]; CD44 (BioGRID) [PMID 30639242]; CD9 (BioGRID) [PMID 30442762]; CD99 (BioGRID) [PMID 30639242]; CDC123 (BioGRID) [PMID 30655611]; CDC25A (DIP/HPRD) [PMID 7744247]; CDC25B (DIP) [PMID 7744247]; CDC25C (HPRD) [PMID 9154803]; CDC42 (IntAct/BioGRID) [PMID 30194290, 30442762]; CDC42BPA (IntAct/BioGRID) [PMID 30194290]; CDC42EP1 (IntAct/BioGRID) [PMID 30194290, 30639242]; CDC42EP4 (IntAct/BioGRID) [PMID 30194290, 30639242]; CDCA3 (IntAct/BioGRID) [PMID 30194290, 30442766, 30639242]; CDCA7L (IntAct) [PMID 32814053]; CDCP1 (BioGRID) [PMID 30639242]; CDH1 (IntAct/BioGRID) [PMID 24412244]; CDK14 (BioGRID) [PMID 30639242]; CDK2 (IntAct) [PMID 32814053]; CDK4 (IntAct/BioGRID) [PMID 30194290]; CDKAL1 (IntAct) [PMID 30194290].
HRAS interacts with CDKN2A (IntAct/BioGRID) [PMID 24412244]; CDS2 (IntAct) [PMID 32814053]; CELSR2 (BioGRID) [PMID 30639242]; CEMIP2 (IntAct/BioGRID) [PMID 30194290, 30639242]; CENPH (IntAct) [PMID 32814053]; CENPM (BioGRID) [PMID 33961781]; CEP104 (IntAct/BioGRID) [PMID 30194290]; CEP170B (IntAct) [PMID 32814053]; CEP57 (IntAct) [PMID 32814053]; CERS2 (BioGRID) [PMID 33961781]; CFAP100 (IntAct) [PMID 32814053]; CHCHD3 (IntAct/BioGRID) [PMID 30194290, 30639242]; CHMP6 (IntAct) [PMID 30194290]; CHMP7 (IntAct) [PMID 30194290, 32814053]; CHP1 (BioGRID) [PMID 30639242]; CHP2 (BioGRID) [PMID 30639242]; CISD1 (IntAct) [PMID 30194290]; CISD2 (IntAct) [PMID 30194290]; CKAP4 (IntAct) [PMID 30194290]; CLCC1 (IntAct) [PMID 30194290]; CLDN1 (BioGRID) [PMID 30639242]; CLDN3 (BioGRID) [PMID 30639242]; CNNM3 (IntAct/BioGRID) [PMID 30194290, 30442766, 30639242]; CNP (IntAct/BioGRID) [PMID 30194290]; COL17A1 (BioGRID) [PMID 30639242].
HRAS interacts with CORO1C (BioGRID) [PMID 30442766]; CPNE8 (IntAct/BioGRID) [PMID 30194290, 30639242]; CRACDL (BioGRID) [PMID 30639242]; CRCT1 (BioGRID) [PMID 30639242]; CSNK1G3 (IntAct/BioGRID) [PMID 30194290]; CTDSP1 (BioGRID) [PMID 30639242]; CTNNA1 (IntAct/BioGRID) [PMID 24412244]; CTNNB1 (BioGRID) [PMID 30639242]; CTNND1 (IntAct/BioGRID) [PMID 30194290, 30639242]; CUL3 (BioGRID) [PMID 30442762]; CUL4A (BioGRID) [PMID 30655611]; CUX1 (IntAct) [PMID 30194290]; CXADR (IntAct/BioGRID) [PMID 30194290]; CXCL1 (IntAct/BioGRID) [PMID 25640309]; CYB5B (IntAct) [PMID 30194290]; CYB5R1 (IntAct) [PMID 30194290]; CYFIP1 (BioGRID) [PMID 30442766]; CYP2S1 (IntAct/BioGRID) [PMID 28514442, 33961781]; CYP51A1 (IntAct/BioGRID) [PMID 26186194, 28514442, 30194290]; CYSRT1 (BioGRID) [PMID 30639242]; DAB2IP (BioGRID) [PMID 24912918]; DAG1 (IntAct/BioGRID) [PMID 30194290, 30639242]; DAPK1 (BioGRID) [PMID 30639242]; DBN1 (IntAct) [PMID 34591642]; DCBLD1 (IntAct/BioGRID) [PMID 30194290].
HRAS interacts with DCUN1D3 (IntAct/BioGRID) [PMID 30194290, 30639242]; DDRGK1 (IntAct) [PMID 30194290]; DEAF1 (BioGRID) [PMID 21900206]; DEFB104A (IntAct/BioGRID) [PMID 28514442]; DEFB104B (IntAct/BioGRID) [PMID 28514442]; DEPDC1B (IntAct/BioGRID) [PMID 30194290, 30639242]; DESI1 (BioGRID) [PMID 33961781]; DGKE (BioGRID) [PMID 30655611]; DGKZ (BioGRID/HPRD) [PMID 11257115]; DHCR24 (IntAct/BioGRID) [PMID 26186194, 28514442]; DHRS3 (BioGRID) [PMID 33961781]; DHRS7 (IntAct) [PMID 30194290]; DHRS7B (IntAct/BioGRID) [PMID 34591612]; DIAPH3 (BioGRID) [PMID 30639242]; DIRAS3 (BioGRID) [PMID 22605333]; DIS3 (IntAct) [PMID 34591642]; DLG1 (BioGRID) [PMID 30442766, 30639242]; DLG3 (BioGRID) [PMID 30639242]; DNAAF5 (IntAct/BioGRID) [PMID 34591612]; DNAJC1 (IntAct) [PMID 30194290]; DNM1L (IntAct) [PMID 30194290]; DNM2 (IntAct/BioGRID) [PMID 34591612]; DOCK5 (BioGRID) [PMID 30639242]; DOCK8 (BioGRID) [PMID 30442766]; DOCK9 (BioGRID) [PMID 30639242].
HRAS interacts with DPP9 (BioGRID) [PMID 30655611]; DPYS (IntAct) [PMID 32814053]; DRG1 (IntAct) [PMID 30194290]; DSC2 (IntAct/BioGRID) [PMID 30194290, 30639242]; DSC3 (IntAct/BioGRID) [PMID 30194290, 30639242]; DSG2 (IntAct/BioGRID) [PMID 30194290]; DTNB (BioGRID) [PMID 30639242]; DTYMK (IntAct/BioGRID) [PMID 34591612]; DUS4L (IntAct/BioGRID) [PMID 28514442]; DUSP10 (IntAct) [PMID 32814053]; DUSP12 (BioGRID) [PMID 27432908]; DUSP22 (IntAct/BioGRID) [PMID 27432908, 28514442, 33961781]; DUSP9 (BioGRID) [PMID 27432908]; DVL2 (IntAct) [PMID 32814053]; E2F8 (IntAct) [PMID 32814053]; ECPAS (IntAct/BioGRID) [PMID 30194290, 34591612]; EFNB1 (IntAct/BioGRID) [PMID 30194290, 30639242]; EFNB2 (IntAct/BioGRID) [PMID 30194290]; EFNB3 (IntAct/BioGRID) [PMID 30194290]; EFR3A (IntAct/BioGRID) [PMID 30194290, 30639242]; EGFR (IntAct/BioGRID) [PMID 30194290, 30639242]; EHBP1 (BioGRID) [PMID 30639242]; EHBP1L1 (BioGRID) [PMID 30442766]; EHD1 (IntAct/BioGRID) [PMID 30442766, 34591642]; EHD2 (BioGRID) [PMID 30639242].
HRAS interacts with EI24 (IntAct) [PMID 30194290]; EIF2S3 (IntAct) [PMID 30194290]; EIF3F (IntAct) [PMID 30194290]; EIF3L (BioGRID) [PMID 30655611]; ELMOD3 (BioGRID) [PMID 30639242]; EMC7 (IntAct) [PMID 30194290]; EMC8 (IntAct) [PMID 30194290]; EMD (IntAct) [PMID 30194290]; ENDOD1 (BioGRID) [PMID 30639242]; EPB41 (BioGRID) [PMID 30442766, 30639242]; EPB41L1 (BioGRID) [PMID 30442766, 30639242]; EPB41L2 (BioGRID) [PMID 30442766]; EPB41L3 (IntAct) [PMID 30194290]; EPB41L4B (BioGRID) [PMID 30639242]; EPB41L5 (BioGRID) [PMID 30639242]; EPHA1 (BioGRID) [PMID 30639242]; EPHA2 (IntAct/BioGRID) [PMID 30194290, 30639242]; EPHA3 (IntAct) [PMID 30194290]; EPHA4 (BioGRID) [PMID 30639242]; EPN2 (IntAct/BioGRID) [PMID 30194290, 30639242]; EPN3 (BioGRID) [PMID 30639242]; EPS8 (BioGRID) [PMID 30639242]; ERBB2 (BioGRID) [PMID 30655611]; ERBIN (BioGRID/HPRD) [PMID 12379659, 16301319, 30442766]; ESYT1 (IntAct) [PMID 30194290].
HRAS interacts with ESYT2 (IntAct) [PMID 30194290]; ETFA (IntAct) [PMID 30194290]; EXOC1 (BioGRID) [PMID 30442766]; EXPH5 (BioGRID) [PMID 30639242]; F11R (IntAct/BioGRID) [PMID 30194290, 30442766, 30639242]; FAM110C (BioGRID) [PMID 30639242]; FAM114A2 (IntAct) [PMID 30194290]; FAM131B (BioGRID) [PMID 30194290, 30442766, 30639242]; FAM135A (BioGRID) [PMID 30639242]; FAM184A (IntAct) [PMID 32814053]; FAM234A (IntAct/BioGRID) [PMID 30194290]; FAM83F (BioGRID) [PMID 30639242]; FAM83H (IntAct) [PMID 34591642]; FAM91A1 (IntAct) [PMID 30194290]; FAM9A (IntAct) [PMID 32814053]; FANCI (IntAct/BioGRID) [PMID 34591612]; FBXW7 (IntAct/BioGRID) [PMID 24412244]; FCHO2 (BioGRID) [PMID 30639242]; FCHSD2 (IntAct) [PMID 32814053]; FDFT1 (IntAct/BioGRID) [PMID 34591612]; FERMT2 (BioGRID) [PMID 30639242]; FGD6 (BioGRID) [PMID 30639242]; FHOD1 (IntAct/DIP) [PMID 18786395]; FLOT1 (IntAct/BioGRID) [PMID 30194290, 30639242]; FLVCR1 (IntAct/BioGRID) [PMID 30194290, 30442766].
HRAS interacts with FMNL2 (BioGRID) [PMID 30639242]; FNTA (HPRD) [PMID 2217184]; FNTB (HPRD) [PMID 2217184]; FOSL1 (IntAct) [PMID 32814053]; FOSL2 (IntAct) [PMID 32814053]; FRMD4A (BioGRID) [PMID 30639242]; FTSJ1 (IntAct) [PMID 30194290]; FUBP1 (IntAct/BioGRID) [PMID 34591612]; FUBP3 (IntAct) [PMID 34591642]; FUNDC2 (IntAct) [PMID 30194290]; FYN (BioGRID/HPRD) [PMID 12695509, 30655611]; FZD6 (BioGRID) [PMID 30639242]; GAB1 (BioGRID) [PMID 30639242]; GAB2 (BioGRID) [PMID 30442766]; GARS1 (IntAct) [PMID 34591642]; GATA3 (BioGRID) [PMID 7673206]; GBF1 (IntAct/BioGRID) [PMID 34591612]; GCC1 (BioGRID) [PMID 30639242]; GJA1 (IntAct) [PMID 30194290]; GJA5 (BioGRID) [PMID 30639242]; GJB7 (IntAct/BioGRID) [PMID 28514442]; GJC1 (IntAct) [PMID 30194290]; GLYR1 (IntAct) [PMID 34591642]; GNAQ (BioGRID) [PMID 30639242]; GOLGA5 (IntAct) [PMID 30194290].
HRAS interacts with GOLGB1 (IntAct) [PMID 30194290]; GOPC (BioGRID) [PMID 30639242]; GORASP2 (IntAct/BioGRID) [PMID 30194290, 30442766]; GOSR1 (IntAct/BioGRID) [PMID 30194290]; GOSR2 (IntAct) [PMID 30194290]; GPAT3 (IntAct/BioGRID) [PMID 34591612]; GPD1L (IntAct/BioGRID) [PMID 34591612]; GPR31 (IntAct) [PMID 28619714]; GPR50 (IntAct) [PMID 30194290]; GPRC5A (BioGRID) [PMID 30639242]; GPSM2 (BioGRID/HPRD) [PMID 12748287, 30639242]; GPSM3 (BioGRID) [PMID 30655611]; GRAMD2B (BioGRID) [PMID 30639242]; GRB2 (BioGRID/HPRD) [PMID 11352655, 30442766]; GREB1 (IntAct/BioGRID) [PMID 25640309]; GRIN1 (HPRD) [PMID 10862698]; GRIN2D (HPRD) [PMID 10862698]; GTF2A1 (IntAct) [PMID 32814053]; GTSF1 (BioGRID) [PMID 30442766]; GYPC (BioGRID) [PMID 30442766]; H1-0 (IntAct) [PMID 34591642]; H1-5 (IntAct) [PMID 34591642]; HAUS1 (IntAct) [PMID 32814053]; HAUS8 (IntAct) [PMID 32814053]; HBG2 (BioGRID) [PMID 33961781].
HRAS interacts with HBZ (BioGRID) [PMID 30442766]; HDAC4 (BioGRID) [PMID 27684187]; HDHD2 (IntAct/BioGRID) [PMID 28514442]; HDLBP (IntAct/BioGRID) [PMID 34591612]; HEATR6 (IntAct/BioGRID) [PMID 34591612]; HECTD1 (BioGRID) [PMID 30655611]; HEPH (BioGRID) [PMID 30442766]; HID1 (IntAct) [PMID 32814053]; HINT3 (BioGRID) [PMID 33961781]; HIPK1 (IntAct) [PMID 22173032]; HLA-A (IntAct/BioGRID) [PMID 30194290, 30639242]; HLA-C (BioGRID) [PMID 30639242]; HM13 (IntAct/BioGRID) [PMID 30194290]; HMOX2 (IntAct) [PMID 30194290]; HOXB5 (IntAct/BioGRID) [PMID 26186194, 28514442]; HOXC11 (IntAct) [PMID 32814053]; HSD17B12 (IntAct) [PMID 32814053]; HSDL2 (IntAct) [PMID 30194290, 34591642]; HSP90AB2P (BioGRID) [PMID 30442766]; HSPA12A (BioGRID) [PMID 30655611]; HSPA1L (BioGRID) [PMID 30655611]; HSPD1 (IntAct) [PMID 32814053]; HYCC1 (IntAct) [PMID 30194290]; HYCC2 (IntAct) [PMID 30194290]; ICA1L (IntAct) [PMID 32814053].
HRAS interacts with ICMT (HPRD) [PMID 12750467]; IFNGR1 (IntAct/BioGRID) [PMID 30194290]; IFT20 (IntAct) [PMID 32814053]; IGF2R (IntAct/BioGRID) [PMID 30194290, 30442766]; IGFBP5 (BioGRID) [PMID 33961781]; IKZF3 (BioGRID/HPRD) [PMID 10369681]; IL1RL1 (BioGRID) [PMID 30655611]; IL20 (BioGRID) [PMID 33961781]; IL24 (IntAct/BioGRID) [PMID 25640309]; IL3 (HPRD) [PMID 10677502]; INSR (BioGRID/HPRD) [PMID 3109943]; IQCG (BioGRID) [PMID 30639242]; IQUB (IntAct) [PMID 32814053]; IRAK1 (HPRD) [PMID 11744690]; IRAK2 (HPRD) [PMID 11744690]; IRS4 (IntAct) [PMID 30194290]; ITGA2 (BioGRID) [PMID 30639242]; ITGA3 (BioGRID) [PMID 30639242]; ITGA4 (BioGRID) [PMID 28177903]; ITGA5 (BioGRID) [PMID 30442766]; ITGA6 (IntAct/BioGRID) [PMID 30194290, 30639242]; ITGAL (IntAct) [PMID 12845325]; ITGB1 (IntAct/BioGRID) [PMID 30194290, 30442766, 30639242]; ITGB3 (BioGRID) [PMID 30655611]; ITGB3BP (IntAct) [PMID 32814053].
HRAS interacts with ITGB6 (BioGRID) [PMID 30639242]; ITM2B (IntAct/BioGRID) [PMID 30194290]; ITPRID2 (IntAct) [PMID 32814053]; ITSN1 (HPRD) [PMID 12970366]; JAG1 (BioGRID) [PMID 30639242]; JAM3 (IntAct/BioGRID) [PMID 30194290]; JPH1 (IntAct) [PMID 30194290]; JPH2 (BioGRID) [PMID 30639242]; JUN (IntAct) [PMID 25609649]; KDF1 (BioGRID) [PMID 30639242]; KIAA0319L (IntAct/BioGRID) [PMID 30194290]; KIAA1549 (BioGRID) [PMID 7706312, 9154803, 22605333, 27034005, 28205554, 28514442 and 3 more]; KIDINS220 (IntAct) [PMID 30194290]; KIF20A (BioGRID) [PMID 33961781]; KIFC3 (IntAct) [PMID 32814053]; KIRREL1 (IntAct/BioGRID) [PMID 30194290]; KIZ (IntAct) [PMID 32814053]; KLC3 (IntAct) [PMID 32814053]; KLF3 (IntAct) [PMID 32814053]; KLHL3 (IntAct) [PMID 32814053]; KLRG2 (IntAct) [PMID 30194290]; KRAS (IntAct/BioGRID) [PMID 11857081, 15451670, 30194290, 30442766, 30655611]; KRT17 (BioGRID) [PMID 30655611]; KRT18 (BioGRID) [PMID 21988832]; KRT19 (IntAct) [PMID 32814053].
HRAS interacts with KRT33B (IntAct) [PMID 32814053]; KRTAP6-1 (BioGRID) [PMID 33961781]; KTN1 (IntAct) [PMID 30194290]; LAMA3 (IntAct) [PMID 34591642]; LAMB3 (IntAct) [PMID 34591642]; LAMC2 (IntAct) [PMID 34591642]; LAMTOR1 (IntAct/BioGRID) [PMID 30194290, 30639242]; LAMTOR5 (BioGRID) [PMID 30442766]; LASP1 (IntAct) [PMID 32814053]; LATS2 (BioGRID) [PMID 21041410, 30639242]; LBR (IntAct) [PMID 30194290]; LCP1 (BioGRID) [PMID 30442766]; LEMD3 (IntAct) [PMID 30194290]; LGALS1 (BioGRID/HPRD) [PMID 11709720, 22696230]; LGALS7 (IntAct/BioGRID) [PMID 30194290]; LGALS7B (IntAct/BioGRID) [PMID 30194290]; LLGL1 (BioGRID) [PMID 30442766]; LLGL2 (BioGRID) [PMID 30639242]; LMAN1 (IntAct) [PMID 30194290]; LMNB1 (IntAct) [PMID 30194290]; LNPEP (BioGRID) [PMID 30442766, 30639242]; LNPK (IntAct) [PMID 30194290]; LPCAT1 (IntAct) [PMID 30194290]; LRBA (BioGRID) [PMID 30639242]; LRIF1 (IntAct) [PMID 30194290].
HRAS interacts with LRRC57 (IntAct/BioGRID) [PMID 30194290, 30639242]; LRRC59 (IntAct) [PMID 30194290]; LRRC8D (BioGRID) [PMID 30639242]; LRSAM1 (BioGRID) [PMID 30639242]; LSR (IntAct/BioGRID) [PMID 30194290, 30442766, 30639242]; LURAP1 (IntAct) [PMID 32814053]; LYN (IntAct/BioGRID) [PMID 30194290, 30442766, 30639242]; LZTR1 (IntAct/BioGRID) [PMID 30194290, 30442762, 30442766, 30481304, 30639242, 31337872]; MACF1 (IntAct) [PMID 30194290]; MAOB (IntAct) [PMID 32814053]; MAP2K1 (BioGRID/HPRD) [PMID 7969158]; MAP2K6 (BioGRID) [PMID 28205554]; MAP3K14 (IntAct) [PMID 32814053]; MAP3K6 (BioGRID) [PMID 30655611]; MAP4K4 (IntAct/BioGRID) [PMID 30194290, 30442766]; MAPK10 (BioGRID) [PMID 30655611]; MAPK8 (DIP/HPRD) [PMID 8137421]; MAPKAP1 (BioGRID) [PMID 30639242]; MAPT (IntAct) [PMID 35063084]; MARCKS (IntAct/BioGRID) [PMID 30194290, 30639242]; MARCKSL1 (IntAct/BioGRID) [PMID 30194290, 30442766]; MARK2 (IntAct/BioGRID) [PMID 30194290, 30442766, 30639242]; MARK3 (IntAct/BioGRID) [PMID 30194290, 30442766, 30639242]; MARVELD2 (IntAct/BioGRID) [PMID 30194290]; MBP (BioGRID) [PMID 30639242].
HRAS interacts with MCAM (IntAct/BioGRID) [PMID 30194290]; MCL1 (IntAct/BioGRID) [PMID 30194290]; MCRIP2 (BioGRID) [PMID 33961781]; MCRS1 (IntAct) [PMID 32814053]; MDM2 (IntAct) [PMID 22173032]; MEAK7 (IntAct/BioGRID) [PMID 30194290, 30639242]; MED21 (IntAct/BioGRID) [PMID 28514442]; MET (IntAct/BioGRID) [PMID 30639242, 34591642]; MGST3 (IntAct/BioGRID) [PMID 28514442, 33961781]; MICAL2 (BioGRID) [PMID 30639242]; MICALL1 (BioGRID) [PMID 30639242]; MIIP (IntAct) [PMID 32814053]; MINK1 (IntAct/BioGRID) [PMID 30194290, 30442766, 30639242]; MITD1 (BioGRID) [PMID 30442762]; MLH3 (IntAct/BioGRID) [PMID 24412244]; MMGT1 (IntAct) [PMID 30194290]; MMS19 (IntAct/BioGRID) [PMID 34591612]; MNS1 (IntAct) [PMID 32814053]; MORC3 (IntAct) [PMID 34591642]; MOV10 (BioGRID) [PMID 22658674]; MPP1 (BioGRID) [PMID 30442766]; MPP7 (IntAct/BioGRID) [PMID 30194290, 30639242]; MPZL1 (IntAct/BioGRID) [PMID 30194290, 30442766, 30639242]; MPZL2 (BioGRID) [PMID 30639242]; MRAS (IntAct) [PMID 11857081].
HRAS interacts with MRFAP1 (IntAct) [PMID 32814053]; MRFAP1L1 (IntAct) [PMID 32814053]; MROH6 (BioGRID) [PMID 30639242]; MRPL38 (BioGRID) [PMID 33961781]; MRPL49 (BioGRID) [PMID 33961781]; MSH2 (IntAct/BioGRID) [PMID 24412244]; MSH6 (IntAct/BioGRID) [PMID 24412244]; MSN (BioGRID) [PMID 30442766]; MTHFD2 (IntAct/BioGRID) [PMID 28514442, 34591612, 34591642]; MTMR1 (BioGRID) [PMID 30639242]; MTOR (BioGRID) [PMID 30639242]; MUTYH (IntAct/BioGRID) [PMID 24412244]; MYH10 (IntAct) [PMID 34591642]; MYO1B (IntAct) [PMID 30194290]; MYO1E (IntAct) [PMID 34591642]; NAV1 (BioGRID) [PMID 30639242]; NAV2 (BioGRID) [PMID 30639242]; NBEAL2 (BioGRID) [PMID 30639242]; NCAM1 (IntAct/BioGRID) [PMID 30194290]; NDEL1 (IntAct) [PMID 32814053]; NDRG1 (IntAct/BioGRID) [PMID 30194290]; NDRG3 (IntAct/BioGRID) [PMID 30194290, 30639242]; NDUFAF2 (IntAct/BioGRID) [PMID 30194290, 30639242]; NECTIN1 (IntAct/BioGRID) [PMID 30194290, 30639242]; NECTIN2 (IntAct/BioGRID) [PMID 30194290, 30442766, 30639242].